Organism: Homo sapiens
Source: Enrichr library Rummagene signatures
Set type: gene sets mined from supplementary tables of open-access papers
Resource: https://rummagene.com/

Labelled down (94):
ACTA1 ANGPTL2 APOA1 APOB B4GALT6 BMF BMS1 BPGM BTF3 BZW2 CARHSP1 CAVIN2 CD24 CFL2 CHGB CIB1 COL12A1 COL4A2 COL5A1 CP CSRP1 CYB5A DAPK3 DCDC2 EDEM3
EGR1 EIF3H EPB41L1 EVL FADS2 FAM20C FHOD3 FILIP1 G3BP1 GNAO1 GTF2IRD1 HMGB1 HMGB3 IGF1R IL34 INHBB LAMA1 LAMB1 LRP2 ME1 MTSS2 NATD1 NES NME1-NME2 NME2
NME2P1 NPR2 NRK NRP1 OAT PA2G4 PCNT PEBP1 PELO PGRMC1 PHLDB2 PLEKHG4 PLEKHS1 POLR2L PPFIBP1 PRELP PRKG1 PROS1 PRSS35 PRUNE2 RAB11FIP2 RAB3IP RAB5B RAPGEF3 RCN1
SDK1 SEPTIN11 SMARCC1 SPON1 SPP1 SPTBN1 TBL1X TBL1Y TF TFRC TPT1 TPT1P8 TSPAN7 TTYH3 UBTF VCAN VIM WWC2 YAP1

Gene set: PMC6714804-JVI.00714-19-sd003.xlsx-M41 Vs Mock TS down-Unnamed 1
Study: PMC6714804
